superficial stratum of ITTh
Mus musculus, Enrichr library Allen Brain Atlas

Set type: genes expressed above or below the brain average in a brain structure
Resource: http://www.brain-map.org/

Up-regulated or higher (301):
Abhd12b, Abhd13, Adamts15, Adamts19, Adarb1, Adarb2, Adgra1, Adgrf5, Agfg1, Ak4, Amotl1, Ankrd34c, Arhgap20, Arl8a, Arsj, Atxn7l2, Auts2, Avpi1, B4galt4, Bag4, Baz1b, Bok, Brpf1, Btbd9, Btc,
C11ORF94, C1ql2, Cacna1c, Cacnb2, Cacng5, Carmil1, Cbfb, Ccbe1, Ccdc136, Ccdc85a, Cdc23, Cdh9, Chml, Chrnb2, Ciita, Clk4, Clmn, Clvs2, Cnksr3, Cnot8, Creg1, Crlf1, Crtc1, Ctnnd1, Cxcl5,
CYP2C9, Cyp7b1, Cys1, Dcakd, Ddx41, Dgat2, Dgki, Cit, Dhx32, Dhx33, Dhx35, Dmrta1, Dpf3, Dpy19l2, Drd3, Dsp, Ehd1, Eif3a, Emg1, Eml3, Epha1, Epha7, Epha8, Ero1b, Ezh1,
F2r, Fabp1, Fabp4, Fam110b, Fam163b, Fam20c, Fbxl21, Fnip2, Foxk1, Fyco1, Fyn, Gabra4, Gabra5, Gabrd, Gale, Galnt17, Rgs16, Gjc1, Gngt2, Gpn1, Gpr12, Gpr151, Grid2ip, Grm1, Gss,
Gtsf1, Hdac1, Cpd, Htatsf1, Htr4, Ifi204, Ift57, Il1r1, Inpp4b, Inpp5a, Ip6k2, Ippk, Iqgap2, Irag1, Irak1bp1, Kcnc2, Kcnj9, Kctd4, Kctd6, Kdm4c, KIAA0100, KIAA2022, Kif26b, Klf13, Klhl22,
Kmt5a, Lct, Lef1, LHFP, Lhfpl2, Lrrn2, Lrrtm1, Lrrtm4, Lrtm2, Ly6d, Lztr1, Mcm6, Med13, Med17, Megf9, Mettl8, Mfap3, Mib2, Mindy3, Mmd2, Mri1, Mrps28, Mtmr12, Myo1b, Neil1,
Npr2, Nprl3, Nsun7, Nt5dc3, Ntf3, Ntng1, Nudt13, Nup37, Nxt2, Or4c3, Or4q3, Or52b4, Orai2, Osbpl5, Pabir2, Pabpc5, Pakap, Palld, Pcdha5, Pcgf6, Pdp1, Pdzd11, Pex26, Phip, Pip5k1a,
Pkdrej, Pkp2, Plcb2, Plekhg1, Plk5, Ppfia2, Ppp1r13b, Ppp1r27, Ppp2r5d, Ppp6r2, Prc1, Prdm5, Prkcd, Prkg2, Prox1, Ptger3, Ptpn3, Ptpn4, Rab37, Ralgapa2, Ramp3, Ranbp6, Rasl10a, Rasl11a, Rbm15,
Rbm6, Rcc2, Reep2, Rev1, Rfx3, Rgs7, Rnase12, Rnf114, Rnf169, Rora, Rpl18a, Rps6ka2, Rras2, Rsl1d1, SAA2-SAA4, Safb2, Samd5, Sec24d, Sema5a, Senp1, Senp2, Septin10, Serpinb2, Serpinb6a, Sh3bp5,
Sh3d19, Sh3gl1, Shisa9, Shisal1, Shprh, Sipa1l3, Slc11a1, Slc29a1, Slc39a6, Slc44a5, Slc4a7, Slc7a14, Slitrk3, Slitrk6, Smarcc2, Smoc2, Snx29, Socs6, Sorbs1, Spock3, Spon1, Sptlc2, Srek1, St18, St3gal4,
St6galnac3, St7, Stag2, Stx5a, Sult1b1, Surf6, Susd4, Syt9, Tab2, Tafa4, Tanc1, Tcf7l2, Tdo2, Tdp1, Tecta, Thbs3, Tial1, Tiam1, Tlcd4, Tmem108, Tmprss3, Tnc, Tnfrsf25, Tnnt1, Tnrc6c,
Trim11, Trim65, Trit1, Trpc6, Trps1, Tspan14, Ttc13, Ttc19, Ube2d1, Vangl1, Vav3, Vps13c, Vwa3b, Wac, Wdr43, Wfdc5, Wnk2, Xylt2, Ybey, Ypel4, Zcchc7, Zdhhc22, Zfp804a, Zfpm2, Zmat4,
ZNF566

Down-regulated or lower (300):
Aasdhppt, Abhd11, Abhd3, Abraxas2, Acads, Ace, Acp6, Adam33, Adamtsl5, Adgrl2, Agtr1a, Aldh1l2, Alppl2, Aox1, Appbp2, Arhgap26, Arhgdig, Arhgef12, Arnt2, Art3, Asah2, Atg16l2, Atmin, Atp2b4, Avil,
B4galt6, Bckdk, Bcr, Bean1, Bfsp1, Bloc1s1, Brd8, C10ORF71, C1galt1, Camsap3, Capza3, Cblc, Ccdc25, Ccdc83, Cckbr, Ccl22, Ccn4, Ccnh, Cd4, Cd96, Cdh18, Cdhr3, Cdk2ap1, Cdkn1a, Cfap65,
Cfap68, Chek1, Clec12a, Clu, Cmtm4, Cndp1, Cnr1, Cntln, Col5a2, Col6a1, Col9a1, Comtd1, Cox4i2, Cpa4, Crh, Crhr1, Cripto, Ctf1, Ctss, Cxcl16, Cyp24a1, Dad1, Dcaf10, Ddit4l, Dlk1,
Dlx1, Dmtf1, Dnajb12, Dnd1, Dner, Edem1, Ehd4, Emilin2, Enpp2, Entpd6, Erap1, Esr1, Etaa1, Etfrf1, Fam124b, FAM205A, Fam76b, Fbln7, Fgd6, Fgf6, Fhl1, Fhl5, Flt1, Fosl1, Fosl2,
Frg1, Fscn2, Gadd45b, Galntl6, Garin5a, Gfus, Gjd2, Gmfb, Gng11, Gnpda2, Gpr37, Gpr85, Gpx5, Greb1l, Grid2, Gsta3, Gstm3, Gtf2b, Gucy1a1, Hlcs, Hmox1, Hook3, Hpcal1, Hsd17b11, Hsd17b2,
Hspa13, Htr1b, Htr2a, Htr3b, Ido1, Ids, Impa2, Inpp5f, Insl5, Insyn2a, Itfg1, Itga10, Itga2b, Kazn, Kcna10, Kcnip1, Kcnk13, Kcnmb1, Kcnt1, Kcnv2, Kctd9, KIAA0895, Lair1, Lgals8, LGALS9B,
Lhx5, Lims1, Lmx1b, LOC81691, Lox, Lrrc27, Mapk6, Mcrip2, Mefv, Meis2, Mest, Mgarp, Mif, Minar1, Mlc1, Mmp11, Mmp9, Mnx1, Mospd1, Mospd3, Mppe1, Pip, Msto1, mt-Nd3, Myo10,
Negr1, Nova1, Nphs2, Nsun6, Nuak1, Nucb1, Nudt16, Nynrin, Omg, Os9, Panx3, Parm1, Pax7, Pcsk1, Pcsk9, Pctp, Pdgfd, Pdk4, Penk, Pid1, PIH1D3, Pla2g6, Plbd1, Plcb3, Plk3,
Pnpla2, Polh, Pou2af3, Ppp2r2b, Rax, Prmt3, Ptch1, Ptgr2, Rab22a, Radil, Rfk, Rgs10, Rgsl1, Rhbdf1, Rimklb, Rnd2, Rnf115, Rpap1, Rps6ka1, Rragb, Rtl5, Rubcnl, S100a10, Scamp3, Scg3,
Scpep1, Sdf2, Sebox, Sema3a, Sla, Serpini1, Spp1, Sh2b2, Sh2d1a, Sh2d1b1, Slbp, Slc16a4, Slc19a2, Slc25a31, Slc26a8, Slc32a1, Slc33a1, Slc35b2, Slc35f1, Slc5a11, Slc5a3, Slc68a1, Slc7a1, Slc7a5, Snapc1,
Sorcs1, Spag1, Spcs2, Srgap3, Sst, St8sia4, Steap1, Sync, Syt4, Sytl5, Tacr3, Tbx3, Tcp11l1, Terf1, Tex22, Thtpa, Timp1, Tlr8, Tlx2, Tmcc2, Tmed4, Tmem106c, Tmem125, Tmem218, Tnfrsf12a,
Tnpo1, Trappc2l, Trappc4, Trhr, Trib1, Tshz2, Tyms, Ubiad1, Ubl5, Ugp2, Uso1, Utrn, Vat1l, Vkorc1l1, Vpreb3, Wfs1, Whrn, Wwox, Yars2, Yif1a, Zdhhc19, Zdhhc2, Zfp618, ZNF208, Zswim3
